Organism: Homo sapiens
Source: Harmonizome dataset GeneRIF Biological Term Annotations
Set type: biological term
Association: gene-biological term associations from literature-supported statements describing functions of genes
Measurement: association by literature curation

Genes (23):
- WDR45 (WD repeat domain 45)
- COMT (catechol-O-methyltransferase)
- ITGB1 (integrin subunit beta 1)
- HBA1 (hemoglobin subunit alpha 1)
- XPC (XPC complex subunit, DNA damage recognition and repair factor)
- CD46 (CD46 molecule)
- NEFL (neurofilament light chain)
- VWF (von Willebrand factor)
- TRIM5 (tripartite motif containing 5)
- RAC1 (Rac family small GTPase 1)
- PROCR (protein C receptor)
- CXCR4 (C-X-C motif chemokine receptor 4)
- IL2RA (interleukin 2 receptor subunit alpha)
- TIAM1 (TIAM Rac1 associated GEF 1)
- BCAM (basal cell adhesion molecule (Lutheran blood group))
- IL1R1 (interleukin 1 receptor type 1)
- AQP4 (aquaporin 4)
- APP (amyloid beta precursor protein)
- GP1BA (glycoprotein Ib platelet subunit alpha)
- SELPLG (selectin P ligand)
- TERC (telomerase RNA component)
- ITGA4 (integrin subunit alpha 4)
- CFL1 (cofilin 1)

Gene list: static
